Organism: Escherichia coli K-12
Source: Gene Ontology annotations
Aspect: biological process
Evidence codes: IBA biological aspect of ancestor

Genes annotated directly (2):
- livG (branched chain amino acid/phenylalanine ABC transporter ATP binding subunit LivG): involved in, IBA
- livH (branched chain amino acid/phenylalanine ABC transporter membrane subunit LivH): involved in, IBA

GO term: L-isoleucine import across plasma membrane
The directed movement of L-isoleucine from outside of a cell, across the plasma membrane and into the cytosol.
Identifier: GO:1903806
Synonyms: L-isoleucine import into cell
Parent terms: is a amino acid import across plasma membrane; is a L-alpha-amino acid transmembrane transport; is a isoleucine transmembrane transport
